RY024
Homo sapiens, Probes & Drugs

Targets (16):
- GABRA1 (gamma-aminobutyric acid type A receptor subunit alpha1): biochemical pActivity 7.57; cellular pActivity 5.85
- GABRA2 (gamma-aminobutyric acid type A receptor subunit alpha2): biochemical pActivity 7.58; cellular pActivity 5.8
- GABRA3 (gamma-aminobutyric acid type A receptor subunit alpha3): biochemical pActivity 7.73
- GABRA4 (gamma-aminobutyric acid type A receptor subunit alpha4): biochemical pActivity 7.1
- GABRA5 (gamma-aminobutyric acid type A receptor subunit alpha5): inverse agonist; biochemical pActivity 9.22
- GABRA6 (gamma-aminobutyric acid type A receptor subunit alpha6): biochemical pActivity 7.1
- GABRB1 (gamma-aminobutyric acid type A receptor subunit beta1): biochemical pActivity 7.1
- GABRB2 (gamma-aminobutyric acid type A receptor subunit beta2): biochemical pActivity 7.1
- GABRB3 (gamma-aminobutyric acid type A receptor subunit beta3): biochemical pActivity 7.57; cellular pActivity 5.85
- GABRD (gamma-aminobutyric acid type A receptor subunit delta): biochemical pActivity 7.1
- GABRE (gamma-aminobutyric acid type A receptor subunit epsilon): biochemical pActivity 7.1
- GABRG1 (gamma-aminobutyric acid type A receptor subunit gamma1): biochemical pActivity 7.1
- GABRG2 (gamma-aminobutyric acid type A receptor subunit gamma2): biochemical pActivity 7.57; cellular pActivity 5.85
- GABRG3 (gamma-aminobutyric acid type A receptor subunit gamma3): biochemical pActivity 7.1
- GABRP (gamma-aminobutyric acid type A receptor subunit pi): biochemical pActivity 7.1
- GABRQ (gamma-aminobutyric acid type A receptor subunit theta): biochemical pActivity 7.1
